Disease: Seckel syndrome 10
Species: Rattus norvegicus
Database: Alliance of Genome Resources disease annotations
Description: A Seckel syndrome that has material basis in compound heterozygous mutation in the NSMCE2 gene on chromosome 8q24.
Identifier: DOID:0070008
Synonyms: NSMCE2-RELATED CONDITION; SCKL10
Parent terms: is a Seckel syndrome
Evidence codes: IEA electronic annotation

Associated genes (1):
- Nsmce2 (NSE2 SUMO ligase component of SMC5/6 complex): implicated via orthology, IEA based on NSMCE2 (Hsa)
